# increased hamartoma incidence

Organism: Mus musculus
Source: Mouse Genome Informatics, Mammalian Phenotype annotations of single-gene genotypes

greater than the expected number of benign focal malformations in a specific population in a given time period; results from faulty development of an organ, and is composed of an abnormal mixture of tissue elements, or an abnormal proportion of a single element normally present at that site

Genes whose perturbation gives this phenotype (3):
- Pten (phosphatase and tensin homolog): Pten<tm1Mak>/Pten<+> PMID:10910075
- Stk11 (serine/threonine kinase 11): Stk11<tm1.1Mlfr>/Stk11<+> PMID:16357136; Stk11<tm1.2Rdp>/Stk11<+> PMID:12226664; Stk11<tm1Mmt>/Stk11<+> PMID:11956081
- Trp53 (transformation related protein 53): Trp53<tm1.2Awbr>/Trp53<+> PMID:21411755

Further genes annotated to more specific terms (3):
- Cdx2 (caudal type homeobox 2)
- Ds (disorganization)
- Pkd1 (polycystin 1, transient receptor potential channel interacting)

Identifier: MP:0010306
Parent terms: is a increased classified tumor incidence
Child terms with annotated genes: increased colon hamartoma incidence (1); increased renal hamartoma incidence (1); increased skin hamartoma incidence (1)
